Gene list: rna polyadenylation
Species: Homo sapiens
Database: Harmonizome dataset GO Biological Process Annotations 2015
Description: The enzymatic addition of a sequence of adenylyl residues at the 3' end of an RNA molecule. (Gene Ontology, GO_0043631)
Link: http://amigo.geneontology.org/amigo/term/GO:0043631
Set type: biological process

Genes (30):
- AHCYL1 (adenosylhomocysteinase like 1)
- APLP1 (amyloid beta precursor like protein 1)
- APP (amyloid beta precursor protein)
- CDC73 (cell division cycle 73)
- CLP1 (cleavage factor polyribonucleotide kinase subunit 1)
- CPSF1 (cleavage and polyadenylation specific factor 1)
- CPSF2 (cleavage and polyadenylation specific factor 2)
- CPSF3 (cleavage and polyadenylation specific factor 3)
- CPSF6 (cleavage and polyadenylation specific factor 6)
- CSTF1 (cleavage stimulation factor subunit 1)
- CSTF2 (cleavage stimulation factor subunit 2)
- CSTF3 (cleavage stimulation factor subunit 3)
- GRSF1 (G-rich RNA sequence binding factor 1)
- LEO1 (LEO1 component of Paf1/RNA polymerase II complex)
- MTPAP (mitochondrial poly(A) polymerase)
- NUDT21 (nudix hydrolase 21)
- PABPC1 (poly(A) binding protein cytoplasmic 1)
- PABPC1L (poly(A) binding protein cytoplasmic 1 like)
- PAF1 (PAF1 component of Paf1/RNA polymerase II complex)
- PAPOLA (poly(A) polymerase alpha)
- PAPOLB (poly(A) polymerase beta)
- PAPOLG (poly(A) polymerase gamma)
- PCF11 (PCF11 cleavage and polyadenylation factor subunit)
- PNPT1 (polyribonucleotide nucleotidyltransferase 1)
- SSU72 (SSU72 homolog, RNA polymerase II CTD phosphatase)
- SYMPK (symplekin scaffold protein)
- TENT2 (terminal nucleotidyltransferase 2)
- TUT1 (terminal uridylyl transferase 1, U6 snRNA-specific)
- WDR33 (WD repeat domain 33)
- ZC3H3 (zinc finger CCCH-type containing 3)
